Organism: Rattus norvegicus
Source: miEAA, GO Annotations indirect mature

microRNAs (2):
- rno-miR-181d-3p
- rno-miR-26a-5p

microRNA set: negative regulation of microtubule depolymerization (GO:0007026)
